Organism: Homo sapiens
Source: miEAA, miRTarBase mature

microRNAs (1):
hsa-miR-335-5p

microRNA set: SLC46A2
